# L-lysine biosynthetic process

Organism: Candida parapsilosis CDC317
Source: Gene Ontology annotations
Aspect: biological process
Evidence codes: IEA electronic annotation

The chemical reactions and pathways resulting in the formation of L-lysine, 2,6-diaminohexanoic acid.

Genes annotated directly: acts upstream of or within, IEA (7):
LYS4, LYS21, LYS2, LYS9, LYS1, LYS22, LYS12

Identifier: GO:0009085
Synonyms: lysine anabolism; lysine biosynthesis; lysine formation; lysine synthesis
Parent terms: is a aspartate family amino acid biosynthetic process
